microRNA set: neuronal dense core vesicle lumen (GO:0099013)
Species: Mus musculus
Database: miEAA, GO Annotations indirect mature

microRNAs (14):
- mmu-miR-3090-5p
- mmu-miR-29b-3p
- mmu-miR-18a-5p
- mmu-miR-494-3p
- mmu-miR-29a-3p
- mmu-miR-15a-5p
- mmu-miR-362-3p
- mmu-miR-329-3p
- mmu-miR-133a-3p
- mmu-miR-362-5p
- mmu-miR-1a-3p
- mmu-miR-466i-3p
- mmu-miR-3065-5p
- mmu-miR-346-3p
